Organism: Mus musculus
Source: Enrichr library MGI Mammalian Phenotype Level 4 2024
Set type: genes associated with a phenotype
Resource: http://www.informatics.jax.org/

Genes (13):
Ccdc50 Ddx46 Irf9 Lsm3 Marchf2 Mmp9 Otud1 Rnf115 Rnf122 Snrnp40 Usp21 Usp49 Wwp2

Set: Increased Circulating Interferon-Beta Level MP:0008575
